Gene set: GOBP_POSITIVE_REGULATION_OF_DENDRITIC_SPINE_MAINTENANCE
Species: Mus musculus
Database: MSigDB 2026.2.Mm, GO biological process
Description: positive regulation of dendritic spine maintenance
Exact source: GO:1902952

Members (9):
- Grin1 (glutamate receptor, ionotropic, NMDA1 (zeta 1))
- Zfp804a (zinc finger protein 804A)
- Erbb4 (erb-b2 receptor tyrosine kinase 4)
- Ins1 (insulin I)
- Pacsin1 (protein kinase C and casein kinase substrate in neurons 1)
- Nedd9 (neural precursor cell expressed, developmentally down-regulated gene 9)
- Apoe (apolipoprotein E)
- Ins2 (insulin II)
- Zmynd8 (zinc finger, MYND-type containing 8)
